lung adenoma
Caenorhabditis elegans, Alliance of Genome Resources disease annotations

A lung benign neoplasm that derives from glandular epithelial cells.

Identifier: DOID:5386
Synonyms: adenoma of lung; pulmonary adenoma
Parent terms: is a lung benign neoplasm; is a adenoma
Evidence codes: IEA electronic annotation

Associated genes (1):
- apc-2 (Anaphase-promoting complex subunit 2): marker via orthology, IEA based on ANAPC2 (Hsa)
